# blepharochalasis

Organism: Rattus norvegicus
Source: Rat Genome Database disease ontology annotations
Evidence codes: ISO sequence orthology

An eyelid disease that is characterized by exacerbations and remissions of eyelid edema, which results in a stretching and subsequent atrophy of the eyelid tissue, leading to the formation of redundant folds over the lid margins.

Genes annotated directly (2):
- Flna (filamin A): ISO from ClinVar
- Tgfbr1 (transforming growth factor, beta receptor 1): ISO from ClinVar PMID:25741868

Identifier: DOID:348
Synonyms: superior blepharochalasis
Parent terms: is a eyelid disease
